Organism: Mus musculus
Source: singleCellBase
Tissue: Sperm

Markers, PMID 32726616 (1):
Acrv1

Cell type: Cluster6, Sperm
Papers: PHF7 Modulates BRDT Stability and Histone-to-Protamine Exchange during Spermiogenesis
